Gene set: Chilblain Lupus Erythematosus
Species: Homo sapiens
Database: Harmonizome dataset DisGeNET Gene-Disease Associations
Link: https://www.disgenet.org/browser/0/1/0/C4551515
Set type: disease
Association: gene-disease associations curated from genetic association studies
Measurement: genetic association by data aggregation from genome-wide association and other genetic association studies

Genes (7):
- JAK1 (Janus kinase 1)
- TREX1 (three prime repair exonuclease 1)
- STING1 (stimulator of interferon response cGAMP interactor 1)
- IL3RA (interleukin 3 receptor subunit alpha)
- GZMA (granzyme A)
- EXO1 (exonuclease 1)
- TNFRSF8 (TNF receptor superfamily member 8)
